Organism: Caenorhabditis elegans
Source: WormBase phenotype annotations
Further genes annotated only to more specific terms: 404

Genes whose perturbation gives this phenotype (7):
- acy-1 (adenylate cyclase): (allele) WBPaper00031865
- elt-3 (Transcription factor elt-3): (RNAi) WBPaper00053771
- sta-2 (Signal transducer and activator of transcription b): (RNAi) WBPaper00053771
- tbc-1 (TBC1 domain family member 23): (allele) WBPaper00031865
- tub-2 (Tubby C-terminal domain-containing protein): (allele) WBPaper00031865
- vab-10 (Calponin-homology (CH) domain-containing protein;GAR domain-containing protein;Microtubule-actin cross-linking factor 1;Nesprin-1;Spectrin beta chain): (allele) WBPaper00031865
- vhp-1 (Tyrosine-protein phosphatase vhp-1;protein-tyrosine-phosphatase): (allele) WBPaper00035490

Phenotype: antimicrobial gene expression variant
Animals exhibit variations in the expression of one or more known, endogenous, antimicrobial genes, compared to controls.
Identifier: WBPhenotype:0002534
Parent terms: is a gene expression variant
Child terms with annotated genes: pathogen induced antimicrobial gene expression variant (352); antimicrobial gene expression increased (82); antimicrobial gene expression reduced (321)
